GO term: (3R)-3-hydroxyacyl-CoA dehydrogenase (NAD+) activity
Species: Saccharomyces cerevisiae S288C
Database: Gene Ontology annotations
Description: Catalysis of the reaction: a (3R)-3-hydroxyacyl-CoA + NAD+ = a 3-oxoacyl-CoA + NADH + H+.
Identifier: GO:0106386
Synonyms: (3R)-hydroxyacyl-CoA dehydrogenase (NAD) activity; (3R)-hydroxyacyl-CoA dehydrogenase (NAD+) activity
Parent terms: is a oxidoreductase activity, acting on the CH-OH group of donors, NAD or NADP as acceptor
Aspect: molecular function
Evidence codes: IEA electronic annotation

Genes annotated directly (1):
- FOX2 (bifunctional hydroxyacyl-CoA dehydrogenase/enoyl-CoA hydratase FOX2): enables, IEA
